Disease: immunodeficiency 21
Species: Rattus norvegicus
Database: Rat Genome Database disease ontology annotations
Description: A primary immunodeficiency disease characterized by profoundly decreased or absent monocytes, B lymphocytes, natural killer (NK) lymphocytes, and circulating and tissue dendritic cells with normal or nearly normal T cell numbers that has material basis in heterozygous mutation in the GATA2 gene on chromosome 3q21.3.
Identifier: DOID:0111947
Synonyms: COMBINED IMMUNODEFICIENCY WITH SUSCEPTIBILITY TO MYCOBACTERIAL, VIRAL, AND FUNGAL INFECTIONS; DCML; dendritic cell, monocyte, B and NK lymphoid deficiency; DENDRITIC CELL, MONOCYTE, B LYMPHOCYTE, AND NATURAL KILLER LYMPHOCYTE DEFICIENCY; GATA2 deficiency; IMD21
Parent terms: is a autosomal dominant disease; is a primary immunodeficiency disease
Evidence codes: ISO sequence orthology

Genes annotated directly (1):
- Gata2 (GATA binding protein 2): ISO from ClinVar PMID:16199547; ISO PMID:21670465 | susceptibility, ISO from OMIM
